Organism: Homo sapiens
Source: Harmonizome dataset TargetScan Predicted Conserved microRNA Targets
Set type: microRNA
Association: target gene-microRNA associations predicted using conserved miRNA seed sequences
Measurement: association by computational motif search

Genes (106):
HYCC2, DNAJA2, ELAVL1, PAXBP1, NCSTN, ANTXR1, MMP8, POLDIP2, BLOC1S5, GNG2, ABI2, RAG2, CNOT8, ROBO2, MTCP1, SP4, COL11A2, MOGS, TSHZ3, ZNF641, ZBTB8A, PIK3AP1, FBXL7, ASPH, STARD10,
TSEN15, TMEM50A, C3orf38, SLC12A5, HS3ST4, YWHAZ, IKZF2, UQCC1, PIP5K1A, NPR3, VAPA, TP53, XKR6, RNFT2, UBXN10, SPRY3, BCL2L2, ATP2B3, SOX5, SLC30A7, TENM4, FNBP1L, CENPP, ERMN, TNPO3,
UBE3D, LMX1B, RPRD1A, UST, UBE2H, RABL3, ADCYAP1R1, DCLK1, PTP4A1, MYO19, NOLC1, PARVA, BRCA1, PPIL1, NUDT4, GARRE1, ENC1, ERAP1, SHROOM4, MPIG6B, IGLON5, UNC5D, FGF7, GMEB2, PDP2,
LDLRAD4, HNRNPU, ZNF740, SLC5A3, ODAD3, ZNF664, NCOA7, GRIK3, PKLR, CTNND1, SMIM43, TMEM151B, ATP2B2, CDAN1, DIAPH1, LIMD2, POU2AF1, TAOK1, IGF2BP1, RNF125, CACNA1C, SCRN1, CCDC97, MEF2D, EPHA7,
RLIM, PURB, NPTX1, UCK2, NFIA, MEX3A

Gene list: hsa-miR-4769-5p
Link: http://www.targetscan.org/cgi-bin/targetscan/vert_70/targetscan.cgi?mirg=hsa-miR-4769-5p
